H322 Nuclear N4 30609389
Homo sapiens, Enrichr library SubCell BarCode

Set type: proteins located in a subcellular compartment
Resource: http://www.subcellbarcode.org/

Genes (893):
A2ML1 ABCF2 ACTN4 ADAP1 ADD3 AFF1 AFF4 AGGF1 AGR2 AGR3 AHNAK AHNAK2 AK2 ALKBH5 AMBRA1 ANGEL2 ANK3 ANKRD12 ANLN ANXA2 AOC1 APC ARGLU1 ARID1A ARID1B
ARID3A ARID3B ARID4B ARID5B ARL14EP ARSA ARSB ASB7 ASH2L ATF1 ATF7IP ATF7IP2 ATM ATMIN ATN1 ATR ATRIP ATXN1 ATXN2L AUTS2 B3GLCT B4GALNT2 B4GALNT3 BAG4 BCL9
BCL9L BMAL2 BOD1L1 BRD2 BRD3 BRD4 BRME1 BTAF1 BTBD8 BTD BUB3 C12orf43 C1orf174 C6orf132 C9orf85 CABP7 CALR CALU CBFA2T2 CBX3 CCAR1 CCAR2 CCDC117 CCDC149 CCDC174
CCDC82 CCNE1 CCNE2 CCNH CCNK CCNL1 CCNL2 CCNT1 CCNT2 CDC73 CDK10 CDK11A CDK11B CDK12 CDK7 CDK9 CDKN1A CDKN2AIP CDPF1 CDT1 CEP162 CES1 CES2 CGGBP1 CHCHD2
CHCHD5 CHCHD7 CHD8 CHD9 CHFR CHTF18 CHTF8 CIC CIRSR CLASRP CLEC3B CLK3 CLOCK CLP1 CLSPN CMTR1 CNKSR2 CNOT12 CNOT2 CNPY2 CNPY3 CNPY4 COA5 COA6 COA7
COLGALT1 COLGALT2 CORO1C COX17 COX19 CPOX CPSF6 CPSF7 CRACD CREBBP CRELD2 CRY1 CRY2 CRYBG1 CSNK2A1 CSPP1 CSTF1 CSTF2 CSTF2T CTBP1 CTBP2 CTBS CTDP1 CTNNBL1 CTR9
CTSB CTSC CWC15 CWC27 CWF19L2 CXXC1 CYCS DAPK3 DCAF1 DCAF15 DCAF5 DCAF6 DCLRE1C DDA1 DDB1 DDB2 DDX1 DDX17 DDX42 DDX46 DEK DES DET1 DHX16 DHX34
DHX38 DHX40 DIABLO DIDO1 DIS3 DMTF1 DNMT1 DPF2 DPP7 DSCC1 DSN1 DTL E2F1 E2F2 E2F3 E2F7 E2F8 EAF1 EEA1 EED EEFSEC EHF EIF3C EIF3D EIF3F
EIF3G EIF3H EIF3K EIF4B EIF4E2 ELF1 ELF2 ELL ELL2 EML6 ENDOG ENGASE EOGT EP300 EPB41L3 EPM2AIP1 EPS15L1 ERAP1 ERCC2 ERCC3 ERCC4 ERCC5 ERCC6L2 ERCC8 ERO1A
ERO1B ERP29 ESS2 ETAA1 ETV3 ETV5 ETV6 EVPL EYA3 FAM133B FAM76A FAM76B FAN1 FANCD2 FANCI FARSA FARSB FBRS FBXL19 FBXO38 FIBP FKBP10 FKBP14 FKBP2 FKBP5
FKBP9 FNBP4 FOXC1 FOXG1 FOXJ2 FOXK1 FOXK2 FOXM1 FOXP1 FOXP4 FST FUBP1 FUCA1 FUCA2 FUS GAA GABPA GABPB1 GABPB2 GALNS GANAB GATA6 GCC1 GCC2 GFER
GIGYF2 GLA GLI3 GMEB1 GMEB2 GNS GOLGA3 GOLGA4 GOPC GORAB GPALPP1 GPATCH1 GPATCH8 GPBP1L1 GPKOW GPS2 GREB1L GRHL1 GRHL2 GRHL3 GSE1 GTF2H1 GTF2H2 GTF2H3 GTF2H4
GTF2H5 H6PD HABP4 HAPSTR1 HBP1 HCFC1 HDAC1 HDAC2 HDAC3 HDIP1 HDLBP HEATR3 HEXA HEXB HEXIM1 HIF1A HIRIP3 HIVEP1 HMBOX1 HMG20B HMGN5 HMGXB3 HNRNPK HNRNPLL HOMEZ
HSF2 HSP90B1 HSPA5 HTATSF1 HTRA2 HYOU1 IDS IDUA IER2 IFI30 IFRD1 INTS13 INTS14 INTS3 IRF2 IRF2BP1 IRF2BP2 IRF2BPL IRX5 ISCA1 ITSN2 IWS1 JAK3 JMJD1C JMJD6
KBTBD7 KCTD1 KDM1A KDM3A KDM3B KDM4A KDM4B KDM4C KDM5C KHDC4 KHDRBS1 KHDRBS2 KHSRP KIF2C KIF4A KIFC1 KLF16 KLF3 KLF5 KMT2D KNL1 LAD1 LAMA2 LCOR LDB1
LEO1 LGMN LIG1 LIG4 LIN37 LIN52 LIN54 LIN9 LRPAP1 LRRC41 LRWD1 LSM12 LUC7L LUC7L3 LUZP1 MAD1L1 MAML1 MAML2 MAML3 MAN2B2 MANBA MANF MAP1A MASTL MAX
MBD5 MBIP MBNL1 MBNL2 MCFD2 MCM2 MCM3 MCM4 MCM5 MCM6 MCM7 MCM9 MDM2 MECOM MED15 MED17 MED21 MED22 MED25 MED27 MED29 MED4 MED6 MED8 MED9
MEF2A MEF2D MEGF6 MEIS1 MEIS2 MEPCE MESD METAP1 METTL14 METTL3 MIER1 MIER2 MIER3 MINPP1 MIS12 MIX23 MLH1 MLH3 MLLT1 MMS22L MN1 MNAT1 MNT MORC2 MORC3
MORF4L1 MPG MPLKIP MRE11 MRGBP MSH2 MSH3 MSH6 MYBL2 MYDGF MYO18A NAAA NAB1 NABP2 NACC1 NACC2 NAGA NASP NBN NCAPG2 NCAPH2 NCOA1 NCOA2 NCOA3 NCOA6
NCOR1 NCOR2 NELFA NELFB NELFCD NELFE NENF NEU1 NFIA NFIB NFYA NFYB NFYC NLRP2 NMT1 NONO NPC2 NPEPL1 NPLOC4 NR1D2 NR1H3 NRDE2 NRF1 NSL1 NSMCE2
NSMCE3 NSMCE4A NSRP1 NUDT21 ORC2 OTUD5 P4HB P4HTM PADI4 PAF1 PAPOLG PARP1 PBX1 PBX2 PBX3 PCF11 PCGF3 PCGF5 PCLAF PDIA3 PDIA4 PDIA5 PDIA6 PDLIM2 PDS5A
PER1 PER2 PGBD4 PHF21A PHF23 PHLDA1 PIAS4 PITX2 PKNOX1 PLA2G15 PLEKHJ1 PLEKHM2 PLOD2 PML PMS1 PMS2 PNISR PNKP POFUT1 POFUT2 POFUT4 POGK POGLUT1 POGLUT2 POGLUT3
POLA1 POLB POLD1 POLD2 POLD3 POLD4 POLE POLE2 POLK POU2F1 PPIB PPIL2 PPIL4 PPL PPP1R12C PPP1R18 PPP1R8 PPP4R2 PPP4R3A PPP4R3B PPWD1 PQBP1 PRAME PRC1 PRCC
PRDM11 PRIM2 PRKCSH PRKRIP1 PRMT1 PRMT2IP PRMT6 PRMT8 PROSER1 PRPF18 PRPF38B PRPF39 PRPF40A PRPF40B PSME3 PSPC1 PUF60 PUS3 PWWP2B PYGO2 QKI QRICH1 QSER1 RAB11FIP4 RACK1
RAD18 RAD50 RAD51D RAD54L2 RAMAC RANBP3 RARA RARG RASA3 RAVER1 RAVER2 RBBP5 RBBP6 RBBP7 RBBP8 RBBP8NL RBFOX2 RBL1 RBL2 RBM12 RBM18 RBM20 RBM25 RBM26 RBM27
RBM33 RBPJ RBSN RCN1 RCOR1 RCOR3 RECQL RERE RFWD3 RFX1 RFX3 RFX5 RFX7 RHBDL2 RMDN1 RMI1 RNASE4 RNF138 RNF168 RNF20 RNF220 RNF40 RNMT RP9 RPA1
RPRD1A RPRD1B RPUSD2 RSRC1 RSRC2 RTCB RTF1 RTRAF RUNX1 RUNX2 RYBP S100A10 S100PBP SAMD9L SAMHD1 SAP30BP SATB1 SATB2 SBNO1 SBNO2 SCAF4 SCAF8 SCEL SCML2 SDE2
SENP6 SERBP1 SERPINH1 SERTAD2 SET SETD1A SETD1B SETDB1 SF1 SFMBT1 SFPQ SFSWAP SIRT1 SIRT6 SIX4 SKIL SKP2 SLAIN1 SLC4A1AP SMARCAD1 SMARCAL1 SMARCB1 SMARCC1 SMARCC2 SMARCD3
SMARCE1 SMC5 SMCHD1 SMNDC1 SMPDL3A SNAPC1 SNAPC2 SNAPC3 SNAPC4 SND1 SOX13 SOX9 SP1 SP100 SP2 SP3 SP4 SPDL1 SPECC1L SPIN1 SPINDOC SPRTN SPTAN1 SPTB SPTBN1
SREK1 SRF SRRM1 SRRM2 SRRT SRSF11 SRSF2 SS18 SSBP4 STEEP1 STK35 SUGP1 SUMF1 SUMF2 SUMO1 SUOX SUPT4H1 SUPT5H SYNGR3 SYTL2 TAF10 TAF4 TBL1X TBL1XR1 TCEA2
TCEAL1 TCERG1 TCF12 TCOF1 TEAD1 TEAD3 TERF2IP TET2 TET3 TFDP2 TGIF1 THRB TIA1 TIAL1 TIMCC TIMELESS TIMM13 TIMM8A TIMM8B TIPIN TLE1 TLE3 TLE4 TLK1 TLK2
TMEM183A TOPBP1 TOX4 TP53 TP63 TP73 TPX2 TRIAP1 TRIM11 TRIM24 TRIM28 TRIM33 TRIM69 TRIM8 TRMT1 TRMT10A TRNAU1AP TRPS1 TSEN2 TSEN54 TSLIG2 TSLIG3B TTC19 TUT1 TWSG1
TXNDC12 TXNDC5 U2AF1 U2AF1L4 U2AF2 UACA UBXN7 UFD1 UHRF2 UNK USP1 USP28 USP3 USP34 USP37 USP48 USP7 UTP25 UTS2 VMAC VPS41 VRK1 VSTM2L WAC WAPL
WBP11 WBP4 WDHD1 WDR83 WRNIP1 XRCC1 XRCC2 XRCC4 XRN2 XTBD1 YAF2 YY1 YY2 ZBED1 ZBTB10 ZBTB14 ZBTB18 ZBTB22 ZBTB35 ZBTB43 ZBTB5 ZBTB9 ZC3H15 ZC3H7A ZC3HC1
ZFTRAF1 ZFYVE9 ZHX1 ZHX2 ZHX3 ZIC5 ZKSCAN3 ZMIZ2 ZMYM2 ZNF14 ZNF143 ZNF185 ZNF19 ZNF195 ZNF207 ZNF217 ZNF239 ZNF318 ZNF35 ZNF391 ZNF410 ZNF414 ZNF469 ZNF516 ZNF579
ZNF581 ZNF598 ZNF609 ZNF618 ZNF622 ZNF654 ZNF655 ZNF669 ZNF688 ZNF784 ZNF827 ZNF829 ZNF830 ZNF839 ZNF844 ZSCAN18 ZSCAN20 ZZZ3
